Organism: Homo sapiens
Source: DSigDB
Evidence: kinase inhibitor profiling, Roche panel

Targets (2):
- SRC (SRC proto-oncogene, non-receptor tyrosine kinase): Ki 3.16228 nM
- FYN (FYN proto-oncogene, Src family tyrosine kinase): Ki 1.0 nM

Compound: A-770041
